GO term: positive regulation of natural killer cell activation
Species: Macaca mulatta
Database: Gene Ontology annotations
Description: Any process that activates or increases the frequency, rate or extent of natural killer cell activation.
Identifier: GO:0032816
Synonyms: positive regulation of NK cell activation; up regulation of natural killer cell activation; up-regulation of natural killer cell activation; upregulation of natural killer cell activation
Parent terms: is a regulation of natural killer cell activation; is a positive regulation of lymphocyte activation
Regulates: positively regulates natural killer cell activation
Child terms with annotated genes: positive regulation of natural killer cell proliferation (4); positive regulation of natural killer cell differentiation (4)
Aspect: biological process
Evidence codes: IBA biological aspect of ancestor; IEA electronic annotation

Genes annotated directly (1):
- TYROBP (transmembrane immune signaling adaptor TYROBP): involved in, IBA

Genes annotated directly: involved in, IEA (4):
- RASGRP1 (RAS guanyl releasing protein 1)
- MAMU-E (major histocompatibility complex, class I, E)
- IL12B (interleukin 12B)
- IL12A (interleukin 12A)

Further genes annotated to more specific terms (5):
AXL, GAS6, IL18, IL23A, ZBTB1
